Compounds and their targets, DrugCentral
Organism: Thermus thermophilus

mupirocin: Isoleucine--tRNA ligase (ileS; pKi 7.22; enzyme)
quercetin: Malate dehydrogenase (mdh; pIC50 5.22; enzyme)
